Organism: Homo sapiens
Source: Harmonizome dataset GeneRIF Biological Term Annotations
Set type: biological term
Association: gene-biological term associations from literature-supported statements describing functions of genes
Measurement: association by literature curation

Genes (13):
CRYAA CRYGC DCN GBA1 GJA3 GJA8 NHS RSPO1 SFTPC TACSTD2 TGFB1 TGFBI TTR

Gene list: opacities
